# Pax6 (paired box 6)

Organism: Mus musculus
Source: DoRothEA
Confidence scale: A (highest, curated) to E (lowest, predicted from motifs or co-expression)

Confidence A, negative mode of regulation (1):
Pdhx

Confidence A, positive mode of regulation (12):
- Nanog (Nanog homeobox)
- Gck (glucokinase)
- Krt12 (keratin 12)
- Necab2 (N-terminal EF-hand calcium binding protein 2)
- Ctnnd2 (catenin delta 2)
- Pou5f1 (POU domain, class 5, transcription factor 1)
- Mmp2 (matrix metallopeptidase 2)
- Itga5 (integrin alpha 5 (fibronectin receptor alpha))
- Itgb1 (integrin beta 1 (fibronectin receptor beta))
- Met (met proto-oncogene, receptor tyrosine kinase)
- Pcsk1 (proprotein convertase subtilisin/kexin type 1)
- Olfm3 (olfactomedin 3)
